# Myofibroblastoma

Organism: Homo sapiens
Source: DisGeNET, all sources
Class: Neoplastic Process

Score below 0.1, mostly text-mined (6):
- CD34 (CD34 molecule)
- FOXO1 (forkhead box O1)
- ALK (ALK receptor tyrosine kinase)
- DES (desmin)
- VIM (vimentin)
- WT1 (WT1 transcription factor)

UMLS: C0242404
